Transcription factor: Six6 (sine oculis-related homeobox 6)
Species: Mus musculus
Database: TFLink, small- and large-scale evidence

Targets (30):
- Smad3 (SMAD family member 3)
- Mpzl1 (myelin protein zero-like 1)
- Rpl13a (ribosomal protein L13A)
- Cdkn1b (cyclin dependent kinase inhibitor 1B)
- Nrdc (nardilysin convertase)
- Uqcr11 (ubiquinol-cytochrome c reductase, complex III subunit XI)
- Sec14l1 (SEC14-like lipid binding 1)
- Mogat1 (monoacylglycerol O-acyltransferase 1)
- Rdm1 (RAD52 motif 1)
- Cnpy3 (canopy FGF signaling regulator 3)
- Aldh3b1 (aldehyde dehydrogenase 3 family, member B1)
- Ppp2ca (protein phosphatase 2 (formerly 2A), catalytic subunit, alpha isoform)
- Gm37240
- Micos13 (mitochondrial contact site and cristae organizing system subunit 13)
- C1qtnf1 (C1q and tumor necrosis factor related protein 1)
- Trim45 (tripartite motif-containing 45)
- Sdc4 (syndecan 4)
- Csgalnact2 (chondroitin sulfate N-acetylgalactosaminyltransferase 2)
- Bahcc1 (BAH domain and coiled-coil containing 1)
- Glt28d2 (glycosyltransferase 28 domain containing 2)
- Thbs1 (thrombospondin 1)
- Dnajb4 (DnaJ heat shock protein family (Hsp40) member B4)
- Scd1 (stearoyl-Coenzyme A desaturase 1)
- Adam19 (ADAM metallopeptidase domain 19)
- Scd4 (stearoyl-coenzyme A desaturase 4)
- Mrps12 (mitochondrial ribosomal protein S12)
- Lrp1 (low density lipoprotein receptor-related protein 1)
- Ltbp1 (latent transforming growth factor beta binding protein 1)
- Sec61bl (SEC61 translocon subunit beta like)
- Rapgef3 (Rap guanine nucleotide exchange factor (GEF) 3)
